Organism: Homo sapiens
Source: ChEA3 tissue library, lung
Content: genes co-expressed with the factor in samples of this tissue

Co-expressed genes (300):
RCC2 LMNB1 PODXL2 MEX3A DHX9 PARP1 RAC3 FBXO41 ANKRD13B MARCKSL1 SSRP1 SNRNP200 CDH24 SPINDOC CDCA5 FEN1 ZBTB12 ASPNAT UBQLN4 NXPH4 SPTBN2 SAPCD2 BUB1B MCM2 TUBB2B
HDGF MTA2 FANCI ANP32A HCN3 TUBB RECQL4 ADGRB2 CBX8 B4GALNT4 CCT3 SUPT16H SMC1A NONO GPRIN1 MTA1 MAZ SMG7 HNRNPA0 UBE2O SEPHS1 PPFIA3 ESPL1 PAICS VCX
TIMELESS NUP210 HNRNPA1 IPO9 NUF2 MCM7 TFDP1 SPAG5 ZWINT ILF3 MCM4 PRC1 CBS UTS2R ADGRL1 SMARCD1 SOX12 GIT1 RABL6 KDM1A CCAR2 PRPF19 GRIN1 SCRIB EFNA3
QSOX2 U2AF2 RUMY4 HNRNPA3 KIF18B POLD1 TCF3 HOXD13 TRIM28 FOXK2 IGSF9 PYCR1 GANAB CBX1 JADE3 PAQR4 NUP160 DUSP9 MAGEF1 CDC25A KHDRBS1 BRSK2 GTF3C4 AHCY FOXRED2
HDAC2 MGAT5B DHX33 CCT5 NCAPD3 APEX1 ANP32E HNRNPL CERS6 YWHAG REPIN1 HOXC9 XPO7 PATZ1 PPM1G WDR5 GTSE1 TMEM201 LRP8 TSSK5P HNRNPUL2-BSCL2 UCK2 HTATSF1 TEDC2 NUP188
PPP5C FOXM1 ARHGAP11A SCML2 DYNC2I2 HPDL CELSR2 ENTR1 PRMT5 CDH22 MSH2 MEN1 PHKA1 EEF1G PELP1 SEPTIN3 ZNF768 KIFC1 INCENP LSM14B CNOT3 BRSK1 NUSAP1 CKB NIPSNAP1
RUMY3 STMN1 SRSF1 ARHGEF19 HNRNPR NUCLEOLIN UNG LIN9 METTL13 PFN2 RACGAP1 SHMT2 SMPD4 MCM3 NELFB TICRR POLE RPLP0 NUP62 ZNF512B ZBTB39 RUMY2 KLHL23 MAGEA6 TOPBP1
LIG1 ATAD3A GINS1 LMNB2 EFNB3 ASIC1 NSD2 TMPO NALF2 IPO5 AC009336.19 RBBP7 SAE1 CKAP2L PRMT1 XPO5 CAD MAP7D2 SAMD1 CCT7 NDC1 CDK1 CTD-2318O12.1 TRAF7 FAM168B
CKAP5 SLC25A10 ADNP2 DARS2 CENPF SCAMP5 STRN4 TWNK PRRC2A SOX9 UBE2QL1 SNRPA GCN1 DTL SORD BCL9 PLK4 STIP1 CEP131 DUS1L KIF1A WNK2 NLE1 EPOP B4GALNT1
AIF1L SLC7A1 LARP1 ZMYND19 UBTF URB2 RP11-381E24.1 PTBP1 KIF2C DHX15 NCAPG2 ALYREF KLHL17 NCAPH TACC3 LRRC45 PAK6 CENPV ZNF664 RAD21 RCCD1 SMARCB1 MAGEA3 CELSR3 CENPU
PNN PRCC FBL PHGDH PRRC2B MAGEA2 XPO1 DHX40 ATP5F1B FMC1-LUC7L2 FAM20B JAG2 FOXD4L1 POU4F3 EEF1A2 CENPO CHAF1A SET HOXC10 RPRD1A EHMT2 ZCCHC3 PCNA PCNX3 ST8SIA2
PRR36 HMGB2 AGAP1 TTLL12 PLK1 SELENOI BOP1 RRM1 TRAP1 CHERP UBE2Q1 VARS1 PCDHB2 PLCB3 APLP1 EZH2 SEMA6C PCDHA2 DROSHA KIF15 DLAT PIMREG RP11-551L14.7 TEX14BP FBXL19

Transcription factor: CBX2 (chromobox 2)
